Gene list: MP_SMALL_NASAL_BONE
Species: Mus musculus
Database: MSigDB 2026.2.Mm, Mammalian Phenotype Ontology
Description: reduced size of either of two rectangular bone plates forming the bridge of the nose
Exact source: MP:0004470

Members (49):
- Adamtsl2 (ADAMTS-like 2)
- Alkbh1 (alkB homolog 1, histone H2A dioxygenase)
- Ankrd11 (ankyrin repeat domain 11)
- Arid5b (AT-rich interaction domain 5B)
- Baz1b (bromodomain adjacent to zinc finger domain, 1B)
- Bmp4 (bone morphogenetic protein 4)
- Bmp5 (bone morphogenetic protein 5)
- Brd4 (bromodomain containing 4)
- Chst11 (carbohydrate sulfotransferase 11)
- Col2a1 (collagen, type II, alpha 1)
- Crebbp (CREB binding protein)
- Dlx5 (distal-less homeobox 5)
- Dnmt3b (DNA methyltransferase 3B)
- Fgf9 (fibroblast growth factor 9)
- Fgfr1 (fibroblast growth factor receptor 1)
- Fgfr3 (fibroblast growth factor receptor 3)
- Gja1 (gap junction protein, alpha 1)
- Gt(ROSA)26Sor (gene trap ROSA 26, Philippe Soriano)
- Gusb (glucuronidase, beta)
- Hbs1l (Hbs1-like (S. cerevisiae))
- Hcfc1 (host cell factor C1)
- Hspg2 (perlecan (heparan sulfate proteoglycan 2))
- Lztr1 (leucine-zipper-like transcriptional regulator, 1)
- Mir140 (microRNA 140)
- Msx1 (msh homeobox 1)
- Nkd1 (naked cuticle 1)
- Npr2 (natriuretic peptide receptor 2)
- Phex (phosphate regulating endopeptidase homolog, X-linked)
- Prdm16 (PR domain containing 16)
- Prickle1 (prickle planar cell polarity protein 1)
- Prkra (protein kinase, interferon inducible double stranded RNA dependent activator)
- Psip1 (PC4 and SFRS1 interacting protein 1)
- Rai1 (retinoic acid induced 1)
- Rogdi (rogdi homolog)
- Ror2 (receptor tyrosine kinase-like orphan receptor 2)
- Runx2 (runt related transcription factor 2)
- Ryk (receptor-like tyrosine kinase)
- Schip1 (schwannomin interacting protein 1)
- Sh3pxd2b (SH3 and PX domains 2B)
- Slc10a7 (solute carrier family 10 (sodium/bile acid cotransporter family), member 7)
- Spry2 (sprouty RTK signaling antagonist 2)
- Tcof1 (treacle ribosome biogenesis factor 1)
- Tgds (TDP-glucose 4,6-dehydratase)
- Tgif1 (TGFB-induced factor homeobox 1)
- Tiparp (TCDD-inducible poly(ADP-ribose) polymerase)
- Tmco1 (transmembrane and coiled-coil domains 1)
- Tmem107 (transmembrane protein 107)
- Tmem94 (transmembrane protein 94)
- Wwp2 (WW domain containing E3 ubiquitin protein ligase 2)
